Organism: Homo sapiens
Source: Harmonizome dataset DisGeNET Gene-Disease Associations
Set type: disease
Association: gene-disease associations curated from genetic association studies
Measurement: genetic association by data aggregation from genome-wide association and other genetic association studies

Genes (26):
ABCC1, AMPD2, CD163, CDKN2A, CTLA4, EPAS1, EWSR1, EZR, FGFR3, HIF1A, HMBS, IDH1, IGF1R, IGF2, LMNA, MAGEA3, MDM2, MET, NTSR1, PDGFRA, PRDM10, STAT3, TP53, UBASH3A, WWTR1,
YAP1

Gene list: Childhood Undifferentiated Pleomorphic Sarcoma
Link: https://www.disgenet.org/browser/0/1/0/C3899638
